Organism: Rattus norvegicus
Source: miEAA, GO Annotations indirect mature

microRNAs (1):
rno-miR-141-3p

microRNA set: supercoiled DNA binding (GO:0097100)
